# Neonatal stroke

Organism: Homo sapiens
Source: Enrichr library Rare Diseases GeneRIF ARCHS4 Predictions
Set type: genes associated with a disease
Resource: https://www.ncbi.nlm.nih.gov/gene/about-generif

Genes (200):
A2M, ABCB4, ABCG8, ACAA1, ACOT12, ACOX2, ACSL1, ACSM2B, ACSM5, ADH1A, ADH4, ADH6, AFM, AGT, AGXT, AGXT2, AKR1C4, ALB, ALDH4A1, AMBP, ANG, ANGPTL3, APCS, APOA2, APOA5,
APOC1, APOC2, APOC3, APOC4-APOC2, APOH, ARAP1, ARG1, ARHGAP31, ARHGEF10L, ARHGEF11, ASGR1, ASGR2, ATRN, BAAT, C1RL, C2, C2orf72, C3, C3P1, C4A, C4B, C4BPA, C5, C6, C8A,
C8B, C9, CFB, CFHR2, CFHR3, CFHR4, CFHR5, CHST15, COL18A1, CPB2, CTDSP1, CYP27A1, CYP2C8, CYP2C9, CYP2D6, CYP2E1, CYP4A11, CYP4A22, CYP4F3, CYP8B1, DPYS, DYSF, EPHX1, F11, F12,
F13B, F2, F5, F7, F9, FGA, FGB, FGG, FGL1, FMO3, FTCD, FURIN, G6PC1, GAA, GAK, GJB1, GLYCTK, GNAI2, GNMT, GYS2, H6PD, HAO1, HAO2, HGD, HGFAC,
HP, HPD, HPN, HPR, HPX, HRG, HSD17B6, IGF2R, IL13RA1, INHBC, IQSEC1, ISY1-RAB43, ITIH1, ITIH2, ITIH3, ITIH4, KHNYN, KNG1, LRG1, LRP1, MAP3K3, MASP2, MAT1A, MBL2, MGAT1,
MINK1, MST1, MST1P2, MTND4P20, MYO9B, NUCB1, OGFR, ORM1, ORM2, OTC, PAH, PBX2, PLEKHM2, PLG, PLXND1, PNPLA6, PON1, POR, PPP1R12C, PPP6R2, PROC, PRODH2, RAPGEF1, RBP5, RP4-608O15.3,
RP5-966M1.6, RRBP1, RXRA, SAA4, SBNO2, SDS, SEC16B, SERPINA1, SERPINA11, SERPINA4, SERPINA5, SERPINA7, SERPINC1, SERPIND1, SERPINF2, SERPING1, SIRPA, SLC10A1, SLC12A4, SLC22A1, SLC22A7, SLC25A47, SLC26A1, SLC2A2, SLC38A3,
SLC66A2, SLCO1B1, SLCO2B1, STAT6, SUN2, TAOK2, TAT, TBC1D2B, TDO2, TEP1, TF, TGFBR2, TGOLN2, TLN1, TMEM127, TMPRSS6, UGT1A4, UGT2B10, UGT2B4, UGT2B7, UROC1, VTN, WDR81, ZNF710, ZSWIM8
